NEUROG2 (neurogenin 2)
Homo sapiens, ChEA3 tissue library, osteoblast

Content: genes co-expressed with the factor in samples of this tissue

Co-expressed genes (300):
CLEC2A, C2orf78, FOXO1B, PYDC1, XAGE1B, RP11-345F18.1, LRRC26, MYT1, NUP62CL, ATP23, RPL7P61, FAM184A, RP11-169D4.3, MSLNL, GOLM2P1, RP11-206P5.2, MTND2P8, MBD3L4, MBD3L3, SSX2, HBA1, PAX6, ZNF138, MAFA, TRIM43B,
GNGT2, LUZP6, RP11-98P2.1, CTB-25J19.1, MTCYBP29, AC007325.4, GUCA2B, ACTR3BP2, C10orf71, SIGLEC22P, RP11-247I13.6, KRT126P, HHATL, GPR149, TEX13D, HMX2, INSM2, ABHD17AP3, GU182352.1, RP11-229C3.4, RP5-1128N12.2, C7orf33, EEF1DP4, GZMA, RP11-521C20.1,
RP11-662I13.1, TMSB15A, PNLIPRP2, IL22RA2, AF228730.5, DHFRP2, RP11-399L7.3, RP11-463J7.3, RPSAP65, AC009892.2, AC079907.1, AC138623.1, BCRP6, DUXAP3, KRT18P43, RBMY1F, RP11-10F11.3, RP11-393B14.2, RP11-507F16.1, RP11-812E19.13, ELOCP12, ELOCP6, TRAPPC2P7, TRBV7-7, VN1R65P,
CTB-49A3.1, FLT1P1, HMGN2P22, LOC401913, MED13P1, MTND1P17, OR4A21P, RHAG, RP11-104D21.2, RP11-12N13.2, RP11-191L9.5, RP11-368M16.8, RP11-424I3.1, RP11-488I4.2, RPL12P5, SOX14, RP11-630H24.3, GOLGA5P1, RP11-515C16.1, UGT2B28, CYP4F44P, UBE2WP1, ADAM2, AC009541.1, OSBPL9P4,
OR7A15P, RAB28P1, TRAJ42, CTD-2037K23.1, RP11-158I3.1, OR51A8P, MTCO3P20, ZNF965P, TMPRSS11E, CTD-2396E7.7, LL22NC03-88E1.17, MARK2P5, OR4A5, RP11-427E4.1, TRAJ16, RP11-496B10.1, IGLV6-57, LYZL2, AMMECR1LP1, RPS23P6, OR6C64P, RP1-101K10.4, FAM30B, RP11-134L4.2, FRG2IP,
OR4C7P, RP11-3K16.1, RP11-639F1.2, GSG1L2, PRSS29P, OR5M13P, IGHV1-3, CETN1, RBMY1J, TRIM60, AC010412.1, AC022405.1, CFAP141, MLIP, RP11-404F10.5, MTCO2P31, TEX47, CRYBA1, AC131097.4, RP3-344J20.3, RNF19BPY, PRAP1, SEMG2, RP11-107P7.6, OR7E145P,
RP11-759A9.2, RP11-358D17.1, RP11-38C17.1, ATP5MC1P4, SATL1, ZNF648, BCL9P1, AC006326.3, AC073476.1, RP11-263C16.2, RP11-432M8.9, PKP4P1, BNIP3P27, AC004022.8, RP11-321E2.8, RP11-321E2.9, OLFM3, RP11-690D19.1, OR4C48P, DEFB105A, RP11-580P21.1, OR1E3, RP11-693I21.1, RPL19P18, LGALS7,
DEFB118, NKX2-5, CT55, GSTA9P, RP11-583F24.3, RPA2P2, OR2W5, DRD5, TUBB8P4, UGT2B27P, OR4F15, ETF1P3, CKS1BP7, OR1D3P, CYSRT1, MTATP6P9, RP11-716D19.1, LCE1E, KRTAP4-4, POTEM, GAPDHP51, RPS23P1, AC055733.1, RP1-249H1.3, CH17-124M20.1,
FEM1AP3, OR2AK2, RP11-218F4.2, CLK3P2, PAX2, OR2T35, IL23R, RP11-476I15.6, RP11-508N22.6, CTD-2014B16.1, IGFL1, REM2, RP5-1055C14.6, HES6, TCEAL5, SLC22A10, DEFB4B, KRTAP10-2, SNX18P23, KRTAP10-12, AC125634.1, UGT1A10, RP11-603J24.7, ITIH1, GNA15,
OR7C2, PRYP3, MEIG1, OTOP2, TARM1, CHCHD4P4, SHISA8, IGLV2-23, LHX3, HMGN2P31, CTB-70D19.1, OTOL1, ZNF101P1, BORCS7-ASMT, LGALS4, HNRNPH1P2, CICP11, RP11-549A6.1, RPL23AP36, SNX18P14, RP11-432M8.10, WNT10A, SERPINA2, AC007969.5, FAM24A,
CTD-2651C21.3, RP11-633G11.1, LMOD3, TAAR4P, LMX1A, U82671.8, RPL7P1, MSMB, RP13-726E6.2, TMSB15B, NPM1P30, RPL31P49, RP11-210H10__A.1, CEACAMP9, OR7E156P, APOC3, C19orf81, KRT18P50, POU2F3, AC138517.5, RP11-270C12.3, GKAP1, RPSAP14, MICF, RBAK-RBAKDN,
AC087499.5, PRAMEF8, COCH, GCNT1P5, LCE1C, PET117, SYCE1L, IGLVIV-66-1, OR1I1, FKBP4P6, RPS27P15, RP4-539M6.18, IGHD, PRR23C, AQP4, OR4F17, RP11-10G12.1, KCNJ16, MED30, RP1-190J20.2, RP11-134E15.2, MRPL15P1, RP11-83J16.1, CALML4, RP11-398J16.1
